Organism: Xenopus tropicalis
Source: Alliance of Genome Resources disease annotations
Evidence codes: IEA electronic annotation

Associated genes (1):
- pold1 (polymerase (DNA directed), delta 1, catalytic subunit): implicated via orthology, IEA based on POLD1 (Hsa)

Disease: immunodeficiency 120
A combined T cell and B cell immunodeficiency that is characterized by the onset of recurrent upper and lower respiratory tract infections in early childhood and that has material basis in homozygous or compound heterozygous mutation in the POLD1 gene on chromosome 19q13.
Identifier: DOID:0061086
Parent terms: is a autosomal recessive disease; is a combined T cell and B cell immunodeficiency
